Short 5th finger
Homo sapiens, Enrichr library DisGeNET

Set type: genes associated with a disease
Resource: https://www.disgenet.org

Genes (11):
- CUL7 (cullin 7)
- GJA1 (gap junction protein alpha 1)
- MEIS2 (Meis homeobox 2)
- MASP1 (MBL associated serine protease 1)
- RAP1B (RAP1B, member of RAS oncogene family)
- ZDHHC15 (zDHHC palmitoyltransferase 15)
- RAP1A (RAP1A, member of RAS oncogene family)
- KDM6A (lysine demethylase 6A)
- KMT2D (lysine methyltransferase 2D)
- HOXA13 (homeobox A13)
- PUF60 (poly(U) binding splicing factor 60)
